NONHSAG052863
Homo sapiens, miEAA, NPInter mature

microRNAs (6):
hsa-miR-216a-3p, hsa-miR-27b-3p, hsa-miR-3167, hsa-miR-338-3p, hsa-miR-3681-3p, hsa-miR-876-5p
